BLTP1 (Homo sapiens): relations recorded in curated interaction databases

BLTP1 interacts with AGR2 (BioGRID) [PMID 30575818]; BTRC (BioGRID) [PMID 37689310]; BUB3 (IntAct/BioGRID) [PMID 26496610]; C1orf43 (BioGRID) [PMID 33961781]; CCDC28A (BioGRID) [PMID 33961781]; CDC42 (BioGRID) [PMID 31871319]; CTNNB1 (IntAct) [PMID 20195357]; FMR1 (IntAct) [PMID 31413325]; HNRNPL (BioGRID) [PMID 28611215]; HRAS (BioGRID) [PMID 30639242]; KDM5A (IntAct) [PMID 24981860]; LRRK2 (IntAct) [PMID 31046837]; NEK4 (IntAct/BioGRID) [PMID 25798074]; NINL (BioGRID) [PMID 26485645]; NRAS (BioGRID) [PMID 30639242]; PRNP (BioGRID) [PMID 36543142]; RAC1 (BioGRID) [PMID 31871319]; RAC2 (BioGRID) [PMID 31871319]; RAC3 (BioGRID) [PMID 31871319]; RHOA (BioGRID) [PMID 31871319]; RHOB (BioGRID) [PMID 31871319]; RHOC (BioGRID) [PMID 31871319]; RHOD (BioGRID) [PMID 31871319]; RHOF (BioGRID) [PMID 31871319]; RHOG (BioGRID) [PMID 31871319].
BLTP1 interacts with RHOH (BioGRID) [PMID 31871319]; RHOJ (BioGRID) [PMID 31871319]; RHOU (BioGRID) [PMID 31871319]; RND2 (BioGRID) [PMID 31871319]; RND3 (BioGRID) [PMID 31871319]; S100A9 (IntAct) [PMID 28152021]; SEC61B (BioGRID) [PMID 32788342]; SMAD2 (IntAct) [PMID 20195357]; SOD1 (IntAct/BioGRID) [PMID 30021884]; TNIP2 (BioGRID) [PMID 27609421]; VIRMA (BioGRID) [PMID 29507755]; ZNF131 (BioGRID) [PMID 26841866].